Rhabdoid Tumor of the Kidney
Homo sapiens, DisGeNET, all sources

UMLS: C0854917
Class: Neoplastic Process

Score below 0.1, mostly text-mined (62):
- SMARCB1 (SWI/SNF related BAF chromatin remodeling complex subunit B1)
- SPRY2 (sprouty RTK signaling antagonist 2)
- PIK3CA (phosphatidylinositol-4,5-bisphosphate 3-kinase catalytic subunit alpha)
- BRAF (B-Raf proto-oncogene, serine/threonine kinase)
- PIK3CB (phosphatidylinositol-4,5-bisphosphate 3-kinase catalytic subunit beta)
- PIK3CD (phosphatidylinositol-4,5-bisphosphate 3-kinase catalytic subunit delta)
- PIK3CG (phosphatidylinositol-4,5-bisphosphate 3-kinase catalytic subunit gamma)
- ERBB2 (erb-b2 receptor tyrosine kinase 2)
- KRAS (KRas proto-oncogene, GTPase)
- ALK (ALK receptor tyrosine kinase)
- BCL2 (BCL2 apoptosis regulator)
- CD44 (CD44 molecule (IN blood group))
- CDK4 (cyclin dependent kinase 4)
- CDKN1A (cyclin dependent kinase inhibitor 1A)
- CDKN1B (cyclin dependent kinase inhibitor 1B)
- CDKN2A (cyclin dependent kinase inhibitor 2A)
- CDKN2B (cyclin dependent kinase inhibitor 2B)
- CTNNB1 (catenin beta 1)
- DECR1 (2,4-dienoyl-CoA reductase 1)
- EGFR (epidermal growth factor receptor)
- EPHA3 (EPH receptor A3)
- ERBB3 (erb-b2 receptor tyrosine kinase 3)
- FOXO3 (forkhead box O3)
- GJA1 (gap junction protein alpha 1)
- GRB2 (growth factor receptor bound protein 2)
- IGF2 (insulin like growth factor 2)
- KIT (KIT proto-oncogene, receptor tyrosine kinase)
- LRP5 (LDL receptor related protein 5)
- MET (MET proto-oncogene, receptor tyrosine kinase)
- CD99 (CD99 molecule (Xg blood group))
- NRAS (NRAS proto-oncogene, GTPase)
- PDGFRA (platelet derived growth factor receptor alpha)
- PDGFRB (platelet derived growth factor receptor beta)
- PRKCA (protein kinase C alpha)
- PRKCB (protein kinase C beta)
- PSPN (persephin)
- RAC1 (Rac family small GTPase 1)
- BRD2 (bromodomain containing 2)
- SMARCA4 (SWI/SNF related BAF chromatin remodeling complex subunit ATPase 4)
- SOAT1 (sterol O-acyltransferase 1)
- TAFAZZIN (tafazzin, phospholipid-lysophospholipid transacylase)
- TP53 (tumor protein p53)
- CXCR4 (C-X-C motif chemokine receptor 4)
- FZD5 (frizzled class receptor 5)
- USP5 (ubiquitin specific peptidase 5)
- FZD1 (frizzled class receptor 1)
- TNFSF10 (TNF superfamily member 10)
- PROM1 (prominin 1)
- COPB2 (coat protein complex I subunit beta 2)
- GAB2 (GRB2 associated binding protein 2)
- LRIG2 (leucine rich repeats and immunoglobulin like domains 2)
- YAP1 (Yes1 associated transcriptional regulator)
- CIB1 (calcium and integrin binding 1)
- BRD4 (bromodomain containing 4)
- DLL4 (delta like canonical Notch ligand 4)
- HDAC8 (histone deacetylase 8)
- SLC12A9 (solute carrier family 12 member 9)
- PREX1 (phosphatidylinositol-3,4,5-trisphosphate dependent Rac exchange factor 1)
- LRRC4 (leucine rich repeat containing 4)
- FRAS1 (Fraser extracellular matrix complex subunit 1)
- PRRT2 (proline rich transmembrane protein 2)
- LINC-ROR (long independently transcribed non-coding RNA, regulator of reprogramming)
